Organism: Macaca mulatta
Source: Gene Ontology annotations
Aspect: biological process
Evidence codes: IEA electronic annotation

Genes annotated directly (3):
- PLEK (pleckstrin): involved in, IEA
- SNCA (synuclein alpha): involved in, IEA
- SERPINE1 (serpin family E member 1): involved in, IEA

GO term: negative regulation of thrombin-activated receptor signaling pathway
Any process that stops, prevents, or reduces the frequency, rate or extent of thrombin-activated receptor protein signaling pathway activity. A thrombin receptor signaling pathway is the series of molecular signals generated as a consequence of a thrombin-activated receptor binding to one of its physiological ligands.
Identifier: GO:0070495
Synonyms: negative regulation of thrombin receptor signaling pathway
Parent terms: is a negative regulation of G protein-coupled receptor signaling pathway; is a regulation of thrombin-activated receptor signaling pathway
Regulates: negatively regulates thrombin-activated receptor signaling pathway
